Organism: Homo sapiens
Source: miEAA, GO Annotations indirect mature

microRNAs (348):
hsa-miR-6722-3p, hsa-miR-10a-5p, hsa-miR-151b, hsa-miR-145-5p, hsa-miR-1253, hsa-miR-7162-3p, hsa-miR-134-5p, hsa-miR-543, hsa-miR-18a-5p, hsa-let-7f-2-3p, hsa-miR-3666, hsa-miR-218-5p, hsa-miR-3606-3p, hsa-miR-544b, hsa-miR-6749-3p, hsa-miR-573, hsa-miR-17-5p, hsa-miR-29b-3p, hsa-let-7b-3p, hsa-miR-510-5p, hsa-miR-4299, hsa-miR-335-5p, hsa-miR-4423-3p, hsa-miR-574-5p, hsa-miR-132-3p,
hsa-miR-577, hsa-miR-5688, hsa-miR-4728-3p, hsa-miR-146a-5p, hsa-miR-5681a, hsa-miR-561-5p, hsa-miR-128-3p, hsa-miR-655-3p, hsa-miR-3200-5p, hsa-miR-2682-5p, hsa-let-7g-5p, hsa-miR-1207-5p, hsa-miR-663a, hsa-miR-4796-3p, hsa-miR-24-3p, hsa-miR-302d-3p, hsa-miR-4784, hsa-miR-940, hsa-miR-497-5p, hsa-miR-106a-5p, hsa-miR-142-5p, hsa-miR-486-5p, hsa-miR-122-5p, hsa-miR-122-3p, hsa-miR-3616-5p,
hsa-miR-4438, hsa-miR-3164, hsa-miR-548c-3p, hsa-miR-6867-5p, hsa-miR-32-5p, hsa-miR-367-3p, hsa-miR-409-3p, hsa-miR-454-3p, hsa-miR-34c-5p, hsa-miR-217-5p, hsa-miR-513c-3p, hsa-miR-137-3p, hsa-miR-301b-3p, hsa-miR-548az-3p, hsa-miR-324-3p, hsa-miR-4795-5p, hsa-miR-342-5p, hsa-miR-4649-3p, hsa-miR-6832-3p, hsa-miR-15b-5p, hsa-miR-1185-2-3p, hsa-miR-92b-3p, hsa-miR-544a, hsa-miR-519a-3p, hsa-miR-4740-3p,
hsa-miR-630, hsa-miR-8066, hsa-miR-4757-5p, hsa-miR-362-3p, hsa-miR-6758-5p, hsa-miR-1277-5p, hsa-miR-6891-3p, hsa-miR-29b-1-5p, hsa-miR-548av-3p, hsa-miR-202-5p, hsa-miR-185-5p, hsa-miR-374b-5p, hsa-miR-766-5p, hsa-miR-7161-5p, hsa-miR-6131, hsa-miR-3196, hsa-miR-98-5p, hsa-miR-9-5p, hsa-miR-6501-5p, hsa-miR-375-3p, hsa-miR-1827, hsa-miR-4261, hsa-miR-4469, hsa-miR-6072, hsa-miR-27b-3p,
hsa-miR-6077, hsa-miR-503-3p, hsa-miR-25-5p, hsa-miR-4279, hsa-miR-1324, hsa-miR-582-5p, hsa-miR-320a-3p, hsa-miR-151a-5p, hsa-miR-548ar-3p, hsa-miR-373-3p, hsa-miR-130b-3p, hsa-miR-595, hsa-miR-590-5p, hsa-miR-515-5p, hsa-miR-551b-5p, hsa-miR-106b-5p, hsa-miR-642a-5p, hsa-miR-204-5p, hsa-miR-410-3p, hsa-miR-606, hsa-miR-7159-5p, hsa-miR-1267, hsa-miR-3916, hsa-miR-4732-5p, hsa-miR-6778-3p,
hsa-miR-3180, hsa-miR-425-5p, hsa-miR-3166, hsa-miR-361-5p, hsa-miR-873-3p, hsa-miR-302b-3p, hsa-miR-424-5p, hsa-miR-106a-3p, hsa-miR-610, hsa-miR-520g-3p, hsa-miR-3672, hsa-miR-27a-3p, hsa-miR-1976, hsa-miR-3978, hsa-miR-200b-3p, hsa-miR-449a, hsa-miR-20a-5p, hsa-miR-206, hsa-miR-6820-3p, hsa-miR-371a-5p, hsa-miR-6838-5p, hsa-miR-374a-5p, hsa-miR-1-3p, hsa-miR-6721-5p, hsa-miR-6864-3p,
hsa-miR-25-3p, hsa-miR-1305, hsa-miR-6832-5p, hsa-miR-19a-3p, hsa-miR-6807-5p, hsa-miR-548e-3p, hsa-miR-212-3p, hsa-miR-6511a-5p, hsa-miR-3613-3p, hsa-miR-663b, hsa-miR-646, hsa-miR-6893-5p, hsa-miR-196b-5p, hsa-miR-188-5p, hsa-miR-4722-3p, hsa-miR-644a, hsa-miR-374b-3p, hsa-miR-3065-5p, hsa-miR-4524a-5p, hsa-miR-125a-5p, hsa-miR-3125, hsa-miR-147a, hsa-miR-4287, hsa-miR-4324, hsa-miR-4433a-3p,
hsa-miR-4725-3p, hsa-miR-5692b, hsa-miR-1909-3p, hsa-miR-570-3p, hsa-miR-624-3p, hsa-miR-4524b-5p, hsa-miR-670-3p, hsa-miR-216a-5p, hsa-miR-33a-3p, hsa-miR-2115-3p, hsa-miR-20b-5p, hsa-miR-181b-5p, hsa-miR-5011-3p, hsa-miR-7152-5p, hsa-miR-376a-3p, hsa-miR-6783-5p, hsa-miR-6806-5p, hsa-miR-6823-5p, hsa-miR-7108-5p, hsa-miR-6744-3p, hsa-miR-5582-3p, hsa-miR-4768-3p, hsa-miR-6777-3p, hsa-miR-519e-5p, hsa-miR-4755-3p,
hsa-miR-6758-3p, hsa-miR-675-5p, hsa-miR-488-3p, hsa-miR-101-3p, hsa-miR-548u, hsa-miR-18b-5p, hsa-miR-8485, hsa-miR-5589-5p, hsa-miR-6892-3p, hsa-miR-148a-3p, hsa-miR-1244, hsa-miR-548f-3p, hsa-miR-449c-5p, hsa-miR-196a-3p, hsa-miR-4775, hsa-miR-1266-3p, hsa-let-7c-5p, hsa-miR-6735-3p, hsa-miR-658, hsa-miR-300, hsa-miR-8062, hsa-miR-4282, hsa-miR-548a-3p, hsa-miR-6818-5p, hsa-miR-6770-5p,
hsa-miR-138-5p, hsa-miR-21-5p, hsa-miR-520a-3p, hsa-miR-155-5p, hsa-miR-3973, hsa-miR-3124-3p, hsa-miR-5089-3p, hsa-miR-363-3p, hsa-miR-323a-3p, hsa-miR-200a-3p, hsa-miR-5011-5p, hsa-miR-541-5p, hsa-miR-93-5p, hsa-miR-381-3p, hsa-let-7f-1-3p, hsa-miR-1200, hsa-miR-329-3p, hsa-miR-144-3p, hsa-miR-4271, hsa-miR-3118, hsa-miR-301a-3p, hsa-miR-6792-3p, hsa-miR-652-3p, hsa-miR-5590-3p, hsa-miR-513a-3p,
hsa-miR-548ah-5p, hsa-miR-484, hsa-miR-370-3p, hsa-miR-16-5p, hsa-miR-15a-5p, hsa-miR-486-3p, hsa-miR-3150b-3p, hsa-miR-505-5p, hsa-miR-4501, hsa-miR-7849-3p, hsa-miR-196a-5p, hsa-miR-34a-5p, hsa-miR-526b-3p, hsa-miR-195-5p, hsa-miR-6808-5p, hsa-miR-519b-3p, hsa-miR-495-3p, hsa-miR-192-3p, hsa-miR-744-5p, hsa-miR-6780b-5p, hsa-miR-23b-5p, hsa-miR-449b-5p, hsa-miR-505-3p, hsa-miR-372-3p, hsa-miR-3180-3p,
hsa-miR-205-5p, hsa-miR-1228-5p, hsa-miR-7151-3p, hsa-miR-6856-5p, hsa-miR-3925-5p, hsa-miR-574-3p, hsa-miR-5702, hsa-miR-451b, hsa-miR-103a-3p, hsa-miR-6816-5p, hsa-miR-181a-5p, hsa-miR-5692c, hsa-miR-4496, hsa-miR-1276, hsa-miR-372-5p, hsa-miR-1910-3p, hsa-miR-4763-3p, hsa-miR-4685-3p, hsa-miR-1228-3p, hsa-miR-944, hsa-miR-2276-5p, hsa-miR-1250-3p, hsa-miR-100-5p, hsa-miR-633, hsa-miR-98-3p,
hsa-miR-495-5p, hsa-miR-6835-3p, hsa-miR-4731-5p, hsa-let-7b-5p, hsa-miR-433-3p, hsa-miR-4295, hsa-miR-369-3p, hsa-miR-29a-3p, hsa-let-7a-3p, hsa-miR-133a-5p, hsa-miR-5680, hsa-miR-6830-5p, hsa-miR-4502, hsa-miR-30b-5p, hsa-miR-130a-3p, hsa-miR-324-5p, hsa-miR-422a, hsa-miR-4262, hsa-miR-545-3p, hsa-miR-4316, hsa-miR-937-5p, hsa-miR-519c-3p, hsa-miR-211-5p, hsa-miR-3664-3p, hsa-miR-519d-3p,
hsa-miR-503-5p, hsa-miR-19b-3p, hsa-miR-4691-5p, hsa-miR-3609, hsa-miR-4789-5p, hsa-miR-203a-3p, hsa-miR-1185-1-3p, hsa-miR-181c-5p, hsa-miR-374a-3p, hsa-miR-8084, hsa-miR-548g-3p, hsa-miR-1238-3p, hsa-miR-520h, hsa-miR-92a-3p, hsa-miR-26b-5p, hsa-miR-181d-5p, hsa-miR-889-3p, hsa-miR-4781-5p, hsa-miR-6859-5p, hsa-miR-6747-3p, hsa-miR-4666a-3p, hsa-miR-34b-5p, hsa-miR-6727-3p

microRNA set: type I transforming growth factor beta receptor binding (GO:0034713)
